Organism: Homo sapiens
Source: Harmonizome dataset DisGeNET Gene-Disease Associations
Set type: disease
Association: gene-disease associations curated from genetic association studies
Measurement: genetic association by data aggregation from genome-wide association and other genetic association studies

Genes (46):
SLC45A2 HPS1 PTEN HPS4 BRCA1 KIT AP3D1 PIK3CA DTNBP1 TYR AURKB PMEL IGF1R MC1R LYST CSF3 VPS13B NRAS OCA2 HPS6 PLXNA2 FGL1 GOLGA6L2 CDKN2A TFF1
SLC24A5 GPR143 MGMT GABRA5 BRCA2 TYRP1 SLC24A4 CRYBG1 ATP7B MITF CDK4 HERC2 AP3B1 NR2F2 BRAF G6PC3 ERG RAB38 CTLA4 POT1 GABRB3

Gene set: Albinism, Oculocutaneous
Link: https://www.disgenet.org/browser/0/1/0/C0078918
